Organism: Homo sapiens
Source: Alliance of Genome Resources disease annotations
Evidence codes: IAGP association of genotype and phenotype; IEA electronic annotation

Associated genes (1):
- SPG11 (SPG11 vesicle trafficking associated, spatacsin): implicated via orthology, IEA based on Spg11 (Mmu) | implicated, IAGP

Disease: hereditary spastic paraplegia 11
A hereditary spastic paraplegia that has material basis in mutation in the SPG11 gene on chromosome 15q21.
Identifier: DOID:0110764
Synonyms: autosomal recessive spastic paraplegia 11; autosomal recessive spastic paraplegia complicated with thin corpus callosum; autosomal recessive spastic paraplegia type 11; autosomal recessive spastic paraplegia with mental impairment and thin corpus callosum; Hsp-Tcc; Nakamura-Osame syndrome
Parent terms: is a autosomal recessive disease; is a intellectual disability; is a syndrome; is a hereditary spastic paraplegia; is a Agenesis of Corpus Callosum
